chlordane
Homo sapiens, DSigDB

Evidence: PubChem bioassay activity

Targets (8):
- CYP19A1 (cytochrome P450 family 19 subfamily A member 1): Potency 68.3804 uM
- NFE2L2 (NFE2 like bZIP transcription factor 2): Potency 66.8242 uM
- CYP3A4 (cytochrome P450 family 3 subfamily A member 4): Potency 15.8489 uM
- ESR1 (estrogen receptor 1): Ratio Potency (uM) 54.7528 uM; Potency 54.7864 uM
- NR1I2 (nuclear receptor subfamily 1 group I member 2): Potency 14.1254 uM
- AR (androgen receptor): Potency 48.8285 uM
- TSHR (thyroid stimulating hormone receptor): Potency 39.8107 uM
- CXCL8 (C-X-C motif chemokine ligand 8): Potency 42.1632 uM
